Organism: Homo sapiens
Source: Harmonizome dataset GO Biological Process Annotations 2025
Set type: biological process
Association: gene-biological process associations from curated gene annotations
Measurement: association by literature curation

Genes (14):
AKT1 EGFR PPID TIMP1 OPN1SW CERS1 MMP3 OPN3 CCND1 MMP2 MMP1 MMP12 MMP9 OPN5

Set: response to UV-A
Any process that results in a change in state or activity of a cell or an organism (in terms of movement, secretion, enzyme production, gene expression, etc.) as a result of a UV-A radiation stimulus. UV-A radiation (UV-A light) spans the wavelengths 400 to 500 nm. (Gene Ontology, GO_0070141)
Link: http://amigo.geneontology.org/amigo/term/GO:0070141
